abnormal mesoderm development
Mus musculus, Mouse Genome Informatics, Mammalian Phenotype annotations of single-gene genotypes

failure or abnormality in the formation of the middle of the three primary germ layers of the embryo (the others being ectoderm and endoderm) during gastrulation; mesoderm is the origin of connective tissues, myoblasts, blood, the cardiovascular and lymphatic systems, most of the urogenital system, and the lining of the pericardial, pleural, and peritoneal cavities

Identifier: MP:0001680
Synonyms: abnormal mesoderm differentiation
Parent terms: is a abnormal germ layer development
Child terms with annotated genes: abnormal mesendoderm development (13)

Genes whose perturbation gives this phenotype (63):
- Tln1 (talin 1): Tln1<tm1Crit>/Tln1<tm1Crit> PMID:11084655
- Fgfr1 (fibroblast growth factor receptor 1): Fgfr1<tm1Led>/Fgfr1<tm1Led> PMID:8001823; Fgfr1<tm1Jrt>/Fgfr1<tm1Jrt> PMID:8001822; Fgfr1<tm5.2Sor>/Fgfr1<tm5.2Sor> PMID:16421190
- Ctnnb1 (catenin beta 1): Ctnnb1<tm1Wbm>/Ctnnb1<tm1Wbm> PMID:10662781; Ctnnb1<tm2Wbm>/Ctnnb1<tm2Wbm> PMID:10662781; Ctnnb1<tm3Wbm>/Ctnnb1<tm3Wbm> PMID:10662781
- Zic3 (zinc finger protein of the cerebellum 3): Zic3<tm1Bca>/Zic3<tm1Bca> PMID:16397896; Zic3<tm1Bca>/Y PMID:16397896
- Mesp1 (mesoderm posterior 1): Mesp1<tm3Ysa>/Mesp1<tm3Ysa> PMID:10393122; Mesp1/Mesp2<tm1Ysa>/Mesp1/Mesp2<tm1Ysa> PMID:10887078; Mesp1<tm1Ysa>/Mesp1<tm3Ysa> PMID:10393122
- Pitx2 (paired-like homeodomain transcription factor 2): Pitx2<tm1Kki>/Pitx2<tm1Kki> PMID:10572050
- Wnt3a (WNT family member 3A): Wnt3a<tm1Amc>/Wnt3a<tm1Amc> PMID:8299937
- Cripto (cripto, EGF-CFC family member): Cripto<tm1Mms>/Cripto<tm1Mms> PMID:9790191; Cripto<tm1Eda>/Cripto<tm1Eda> PMID:9876177; Cripto<tm1Eda>/Cripto<tm1Eda> PMID:18268105
- Nodal (nodal growth differentiation factor): Nodal<TgR(MPSVNeo)413.dRob>/Nodal<TgR(MPSVNeo)413.dRob> PMID:8429908
- Smad5 (SMAD family member 5): Smad5<tm1Cxd>/Smad5<tm1Cxd> PMID:10079220
- Rnf2 (ring finger protein 2): Rnf2<tm1Mvl>/Rnf2<tm1Mvl> PMID:12589020
- Chrd (chordin): Chrd<tm1Emdr>/Chrd<tm1Emdr> PMID:12810603
- Tbx6 (T-box 6): Tbx6<tm1Pa>/Tbx6<tm1Pa> PMID:21331042
- Gt(ROSA)26Sor (gene trap ROSA 26, Philippe Soriano): Gt(ROSA)26Sor<tm5(tetO-RNAi:T)Bgh>/Gt(ROSA)26Sor<+> PMID:20350929
- Ecsit (ECSIT signalling integrator): Ecsit<tm1Gho>/Ecsit<tm1Gho> PMID:14633973
- Afdn (afadin, adherens junction formation factor): Afdn<tm1Mrcr>/Afdn<tm1Mrcr> PMID:10469590; Afdn<tm1Ytk>/Afdn<tm1Ytk> PMID:10477764
- Tfap2c (transcription factor AP-2, gamma): Tfap2c<tm1Will>/Tfap2c<tm1Will> PMID:12015300
- Ugdh (UDP-glucose dehydrogenase): Ugdh<lzme>/Ugdh<lzme> PMID:14505572
- Bld (blind): Bld/Bld PMID:448262
- Cstf2 (cleavage stimulation factor, 3' pre-RNA subunit 2): Cstf2<Gt(IST10905E6)Tigm>/Y PMID:25460602
- Rdh10 (retinol dehydrogenase 10 (all-trans)): Rdh10<tm1.1Ics>/Rdh10<tm1.1Ics> PMID:21930923; Rdh10<tm2Ics>/Rdh10<tm2Ics> PMID:21930923
- Trim33 (tripartite motif-containing 33): Trim33<tm1.2Los>/Trim33<tm1.2Los> PMID:20573697
- Usp39 (ubiquitin specific peptidase 39): Usp39<em1Imat>/Usp39<em1Imat> PMID:35440748
- Mesp2 (mesoderm posterior 2): Mesp1/Mesp2<tm1Ysa>/Mesp1/Mesp2<tm1Ysa> PMID:10887078
- Smad1 (SMAD family member 1): Smad1<tm1Rob>/Smad1<tm1Rob> PMID:11566864
- Dad1 (defender against cell death 1): Dad1<tm1Wnt>/Dad1<tm1Wnt> PMID:10720432
- Prkci (protein kinase C, iota): Prkci<tm1.1Rfar>/Prkci<tm1.1Rfar> PMID:23690951
- Otx2 (orthodenticle homeobox 2): Otx2<tm1Sla>/Otx2<tm1Sla> PMID:8565836; Otx2<tm1Pas>/Otx2<tm1Pas> PMID:7588062
- Tsix (X (inactive)-specific transcript, opposite strand): Tsix<tm1Enl>/? PMID:11262229
- Rangap1 (RAN GTPase activating protein 1): Rangap1<Gt(U3neo)1B6Rul>/Rangap1<Gt(U3neo)1B6Rul> PMID:8314081
- Supt20 (SPT20 SAGA complex component): Supt20<drey>/Supt20<drey> PMID:16751104; Supt20<Gt(RRK304)Byg>/Supt20<Gt(RRK304)Byg> PMID:16751104
- Acvr1 (activin A receptor, type 1): Acvr1<tm1Bhr>/Acvr1<tm1Bhr> PMID:10479450; Acvr1<tm1Bhr>/Acvr1<tm1Bhr> PMID:17117439; Acvr1<tm1.1Vk>/Acvr1<tm1.1Vk> PMID:17117439
- Slc31a1 (solute carrier family 31, member 1): Slc31a1<tm1Djt>/Slc31a1<tm1Djt> PMID:11391005
- Wasl (WASP like actin nucleation promoting factor): Wasl<tm1.1Cgn>/Wasl<tm1.1Cgn> PMID:11559594
- Amn (amnionless): Amn<amn>/Amn<amn> PMID:8660894
- Palb2 (partner and localizer of BRCA2): Palb2<Gt(CG0691)Wtsi>/Palb2<Gt(CG0691)Wtsi> PMID:20484223
- Exoc4 (exocyst complex component 4): Exoc4<Gt(SABetageo4)Sor>/Exoc4<Gt(SABetageo4)Sor> PMID:9441674
- Kif3a (kinesin family member 3A): Kif3a<tm1Noh>/Kif3a<tm1Noh> PMID:10330409
- Smad4 (SMAD family member 4): Smad4<tm1Mak>/Smad4<tm1Mak> PMID:9420335
- Fgf8 (fibroblast growth factor 8): Fgf8<tm1.2Mrt>/Fgf8<tm1.2Mrt> PMID:10421635; Fgf8<tm1.4Mrt>/Fgf8<tm1.4Mrt> PMID:10421635; Fgf8<tm1.2Mrt>/Fgf8<tm1.4Mrt> PMID:10421635; 2 more
- Shmu: Shmu/Shmu PMID:15384171
- Vcl (vinculin): Vcl<tm1Eda>/Vcl<tm1Eda> PMID:9486805
- Chd1 (chromodomain helicase DNA binding protein 1): Chd1<tm1b(KOMP)Rsan>/Chd1<tm1b(KOMP)Rsan> PMID:25480920
- Uhrf1 (ubiquitin-like, containing PHD and RING finger domains, 1): Uhrf1<tm1Hko>/Uhrf1<tm1Hko> PMID:17994007
- Ptk2 (PTK2 protein tyrosine kinase 2): Ptk2<tm1Imeg>/Ptk2<tm1Imeg> PMID:7478517
- Tpt1 (tumor protein, translationally-controlled 1): Tpt1<tm1.1Yen>/Tpt1<tm1.1Yen> PMID:17475776
- Strip1 (striatin interacting protein 1): Strip1<tm1b(KOMP)Wtsi>/Strip1<tm1b(KOMP)Wtsi> PMID:29203676
- T (brachyury, T-box transcription factor T): T<Wis>/T<Wis> PMID:8293872
- Gdf3 (growth differentiation factor 3): Gdf3<tm1Mms>/Gdf3<tm1Mms> PMID:16368929
- Hand1 (heart and neural crest derivatives expressed 1): Hand1<tm2(Hand1)Abfi>/Hand1<tm2(Hand1)Abfi> PMID:20737509
- Kat2a (K(lysine) acetyltransferase 2A): Kat2a<tm1Roth>/Kat2a<tm1Roth> PMID:11017084
- Nckap1 (NCK-associated protein 1): Nckap1<khlo>/Nckap1<khlo> PMID:16831833
- Mtch2 (mitochondrial carrier 2): Mtch2<tm1Atgr>/Mtch2<tm1Atgr> PMID:20436477
- Crb2 (crumbs family member 2): Crb2<tm1Vlcg>/Crb2<tm1Vlcg> PMID:22072575
- Snai1 (snail family zinc finger 1): Snai1<tm1Grid>/Snai1<tm1Grid> PMID:11689706; Snai1<tm1Grid>/Snai1<tm2.1Grid> PMID:16397867; Snai1<tm2.1Grid>/Snai1<tm2.1Grid> PMID:16397867
- Drap1 (DR1 associated protein 1): Drap1<tm1Mms>/Drap1<tm1Mms> PMID:12471260
- Fn1 (fibronectin 1): Fn1<tm1Hyn>/Fn1<tm1Hyn> PMID:8306876
- Nr5a2 (nuclear receptor subfamily 5, group A, member 2): Nr5a2<tm1Bel>/Nr5a2<tm1Bel> PMID:15014077
- Vps41 (VPS41 HOPS complex subunit): Vps41<tm1.1Ywd>/Vps41<tm1.1Ywd> PMID:22698281
- Poglut1 (protein O-glucosyltransferase 1): Poglut1<Gt(IST10323G11)Tigm>/Poglut1<Gt(IST10323G11)Tigm> PMID:21490058
- Bmp4 (bone morphogenetic protein 4): Bmp4<tm1Blh>/Bmp4<tm1Blh> PMID:12361961
- Epb41l5 (erythrocyte membrane protein band 4.1 like 5): Epb41l5<lulu>/Epb41l5<lulu> PMID:17507402; Epb41l5<tm1Sia>/Epb41l5<tm1Sia> PMID:18794329
- Aph1a (aph1 homolog A, gamma secretase subunit): Aph1a<tm1.1Bdes>/Aph1a<tm1.1Bdes> PMID:15665098

Further genes annotated to more specific terms (9):
Apc, Col2a1, Dpy30, Foxh1, Hira, Ift172, Metrn, Nsd1, Sall4
